# Aminobenztropine

Organism: Homo sapiens
Source: DSigDB
Evidence: PubChem bioassay activity

Targets (3):
- CHRM1 (cholinergic receptor muscarinic 1)
- CHRM4 (cholinergic receptor muscarinic 4)
- CHRM5 (cholinergic receptor muscarinic 5)
